Transcription factor: HOXC4 (homeobox C4)
Species: Homo sapiens
Database: ChEA3, GTEx co-expression library
Content: the 300 genes whose expression follows the factor's most closely across GTEx samples

Co-expressed genes (300):
HOXC6, HOXC5, HOXC-AS2, SHOX2, HOXC-AS3, HOTAIR, HOXC11, HOXC8, EEA1, HOXA10-AS, HOXC9, HOXC-AS1, TBX18, CTHRC1, LAMC1-AS1, ANGPT1, HOXC10, VGLL3, EPS8, STAG1, SSR4P1, FAP, ROR1, TWIST2, RECK,
GPX8, LOX, ABRAXAS1, KCTD9, COL1A2, AXL, LINC01117, LAMC1, SNX7, CD109, PCDH18, PRRX1, PRR16, CRIM1, PTGFR, MMP14, LINC01376, MYOF, GOPC, ITGBL1, DSE, MME, PAPPA, RBM43, MXRA8,
LINC02202, GNB4, TMEM119, DNAJC13, TRAM2, MAP7D3, AMOTL2, AGAP2-AS1, LINC01139, PLCE1-AS1, FAM87B, HLX-AS1, CLMAT3, BICC1, MIR199A2, COL12A1, PCDHGB4, PARD3B, MYO1E, RECQL, CCN4, LGALS1, RASAL2-AS1, LINC02454, PWP1,
FKBP7, PROKR1, COL6A3, WNT5A, ZNF322, TAF2, LINC00517, KLHL20, DKK1, LINC00968, PTPN14, COL8A1, LINC01265, LINC01111, CHML, SMARCE1, PODNL1, ZNF699, C9orf85, HMGXB4, COL5A2, ACVR1, SIM1, TWIST1, WDR70,
EVC2, EVC, PRKD1, DTWD1, VIRMA, PCDHGB3, ANXA2, ACBD3, POGLUT2, LINC01352, C12orf75, RASAL2, HTR7P1, SEC14L1P1, OLFML3, MAN2A1, HTR1B, GNG12, TPM4, FBN1, DSEL, FKBP9, ANKRD50, SEPTIN11, KDELR3,
CDK15, FCF1, NT5E, LINC00619, WASHC5, HOXA6, EBF1, PRIMPOL, LYRM4-AS1, FBXW8, ADAMTS12, MBTPS2, HOXA1, MFAP2, LMO7-AS1, AP4E1, LINC01426, SEC23A, ROCK1, GAS6-DT, UGGT2, PSG5, YIPF5, LINC01119, NOTCH3,
ARSK, ADAMTS5, PDGFRB, ADAMTS2, LOXL2, FRMD6, CDC73, HOXC12, FSTL1, TBC1D23, SMAD5, ADAM12, COL1A1, TTC27, APOOL, PCDHGA11, LETR1, ALG11, LINC03124, VIM, ADIRF, FAT4, WARS2, CLEC11A, CUL4B,
STS, CCN5, CCBE1, COPZ2, EXT2, OR7E12P, TWSG1, PABPC5, NR2F2-AS1, ZNHIT6, IGF2BP3, RCN3, RFX8, YAP1, KIRREL1, UBA2, CFAP97, MTX3, TMTC1, LNPK, PCDHGA4, DIRC1, FBXL3, KCNK2, BCL9L,
SPIN2A, XG, LATS2, GCC2-AS1, TULP3, PXDN, DOCK7, PCDHGA7, PCOLCE, BNC2-AS1, CHD9, FOXC2-AS1, FHL5, KTN1-AS1, MTAP, HOXA7, NOTCH2, ZNF665, DNM3OS, SETMAR, CALU, PCDHGA10, ADAM9, OR1J4, GTF2H1,
PBRM1, CHSY3, TSTD3P, IFT52, FKBP10, ZNF624, ZNF84, TMEM43, WASHC4, ZZZ3, SMARCAL1, SVEP1, SPART-AS1, IKBIP, RCN1, DDX50, RBM27, FZD2, VASN, L3HYPDH, CDH11, LINC00630, ZCCHC4, ESD, POFUT1,
PSG1, HYCC1, YY2, STEAP1B, GREM1, CEMIP, NUP54, GPC6, BRIX1, ALKBH8, ULBP3, TSSC2, NBEAL1, ALDH1L2, KCTD18, RAET1E-AS1, ZNF623, SEPTIN10, CCDC80, TIMP2, ANXA5, FN1, EIF2AK4, RSRC1, CPED1,
ABI3BP, GTF2H3, PRRX2, ANKRD28, SWAP70, SETD7, ZNF573, RPSAP52, CNTLN, LINC02257, SKP2, NAALADL2, SLC38A2, GOLGA5, VIT, RAI14, RRAS2, MAML2, CDC5L, AEBP2, ADAMTS6, SEC31A, SLC24A1, ITGB1, DYNC2H1
